Tanycytes, Brain
Mus musculus, singleCellBase

Papers: Single-cell transcriptomic profiling of the aging Mouse brain
Tissue: Brain

Markers, PMID 31551601 (2):
- Gja1 (gap junction protein, alpha 1)
- Rax (retina and anterior neural fold homeobox)
